Compound: oleanolic acid
Species: Homo sapiens
Database: Probes & Drugs

Targets (42):
- PSMA8 (proteasome 20S subunit alpha 8): biochemical pActivity 5.57
- F3 (coagulation factor III, tissue factor): cellular pActivity 8.3
- PSMA5 (proteasome 20S subunit alpha 5): biochemical pActivity 5.57
- PTPRF (protein tyrosine phosphatase receptor type F): biochemical pActivity 4.79
- DUSP3 (dual specificity phosphatase 3): biochemical pActivity 5.27
- USP7 (ubiquitin specific peptidase 7): biochemical pActivity 4.9
- PTPN1 (protein tyrosine phosphatase non-receptor type 1): biochemical pActivity 5.57
- POLB (DNA polymerase beta): inhibitor; biochemical pActivity 5.6
- ACP1 (acid phosphatase 1): biochemical pActivity 4.65
- RELA (RELA proto-oncogene, NF-kB subunit): biochemical pActivity 5.62
- PSMA1 (proteasome 20S subunit alpha 1): biochemical pActivity 5.57
- PSMB3 (proteasome 20S subunit beta 3): biochemical pActivity 5.57
- FUNDC1 (FUN14 domain containing 1): biochemical pActivity 7.14
- CDC25B (cell division cycle 25B): biochemical pActivity 6.01
- PSMB7 (proteasome 20S subunit beta 7): biochemical pActivity 5.57
- PTGS1 (prostaglandin-endoperoxide synthase 1): biochemical pActivity 4.38
- PSMB4 (proteasome 20S subunit beta 4): biochemical pActivity 5.57
- PSMB10 (proteasome 20S subunit beta 10): biochemical pActivity 5.57
- SIRT5 (sirtuin 5): biochemical pActivity 4.16
- PSMA2 (proteasome 20S subunit alpha 2): biochemical pActivity 5.57
- PSMB9 (proteasome 20S subunit beta 9): biochemical pActivity 5.57
- PSMA3 (proteasome 20S subunit alpha 3): biochemical pActivity 5.57
- PLA2G1B (phospholipase A2 group IB): biochemical pActivity 5.52
- ACAT1 (acetyl-CoA acetyltransferase 1): biochemical pActivity 4.11
- GPBAR1 (G protein-coupled bile acid receptor 1): agonist; biochemical pActivity 5.65; cellular pActivity 5.65
- PTPN11 (protein tyrosine phosphatase non-receptor type 11): biochemical pActivity 4.93
- PSMB5 (proteasome 20S subunit beta 5): biochemical pActivity 5.57
- PTGS2 (prostaglandin-endoperoxide synthase 2): biochemical pActivity 4.06
- PTPN2 (protein tyrosine phosphatase non-receptor type 2): biochemical pActivity 5.3
- PSMB2 (proteasome 20S subunit beta 2): biochemical pActivity 5.57
- PSMB1 (proteasome 20S subunit beta 1): biochemical pActivity 5.57
- AMY2: biochemical pActivity 4.03
- PTPN6 (protein tyrosine phosphatase non-receptor type 6): biochemical pActivity 4.68
- PSMB6 (proteasome 20S subunit beta 6): biochemical pActivity 5.57
- PSMB11 (proteasome subunit beta 11): biochemical pActivity 5.57
- PSMA4 (proteasome 20S subunit alpha 4): biochemical pActivity 5.57
- AKR1B10 (aldo-keto reductase family 1 member B10): biochemical pActivity 6.18; cellular pActivity 5.4
- PTPRC (protein tyrosine phosphatase receptor type C): biochemical pActivity 6.0
- PSMA7 (proteasome 20S subunit alpha 7): biochemical pActivity 5.57
- PSMA6 (proteasome 20S subunit alpha 6): biochemical pActivity 5.57
- PYGM (glycogen phosphorylase, muscle associated): biochemical pActivity 4.85
- PSMB8 (proteasome 20S subunit beta 8): biochemical pActivity 5.57
